anion binding
Homo sapiens, Harmonizome dataset GO Molecular Function Annotations 2015

Interacting selectively and non-covalently with anions, charged atoms or groups of atoms with a net negative charge. (Gene Ontology, GO_0043168)

Link: http://amigo.geneontology.org/amigo/term/GO:0043168
Set type: molecular function

Genes (2565):
AACS AADAT AAK1 AAMP AARS1 AARS2 AASDH ABAT ABCA1 ABCA10 ABCA12 ABCA13 ABCA2 ABCA3 ABCA4 ABCA5 ABCA6 ABCA7 ABCA8 ABCA9 ABCB1 ABCB10 ABCB11 ABCB4 ABCB5
ABCB6 ABCB7 ABCB8 ABCB9 ABCC1 ABCC10 ABCC11 ABCC12 ABCC2 ABCC3 ABCC4 ABCC5 ABCC6 ABCC8 ABCC9 ABCD1 ABCD2 ABCD3 ABCD4 ABCE1 ABCF1 ABCF2 ABCF3 ABCG1 ABCG2
ABCG4 ABCG5 ABCG8 ABI3BP ABL1 ABL2 ACACA ACACB ACAD10 ACAD11 ACAD8 ACAD9 ACADL ACADM ACADS ACADSB ACADVL ACBD3 ACBD4 ACBD5 ACBD6 ACBD7 ACCS ACCSL ACE
ACHE ACLY ACOT12 ACOT7 ACOX1 ACOX2 ACOX3 ACP3 ACSBG1 ACSBG2 ACSF2 ACSF3 ACSL1 ACSL3 ACSL4 ACSL5 ACSL6 ACSM1 ACSM2A ACSM2B ACSM3 ACSM4 ACSM5 ACSM6 ACSS1
ACSS2 ACSS3 ACTA1 ACTA2 ACTB ACTBL2 ACTC1 ACTG1 ACTG2 ACTR1A ACTR1B ACTR2 ACTR3 ACTR3B ACTR3C ACTR8 ACVR1 ACVR1B ACVR1C ACVR2A ACVR2B ACVRL1 ADA2 ADAMTS1 ADAMTS3
ADAMTS8 ADAMTSL5 ADAP1 ADAP2 ADCK1 ADCK2 ADCY1 ADCY10 ADCY2 ADCY3 ADCY4 ADCY5 ADCY6 ADCY7 ADCY8 ADCY9 ADGRE2 ADH4 ADH5 ADH6 ADH7 ADIPOQ ADK ADRB1 ADSS1
ADSS2 AFG1L AFG2A AFG2B AFG3L2 AGAP1 AGAP2 AGAP3 AGK AGPS AGRN AGXT AGXT2 AIFM1 AIFM2 AIFM3 AK1 AK2 AK3 AK5 AK6 AK7 AK8 AK9 AKR1C1
AKR1C2 AKT1 AKT2 AKT3 ALAS1 ALAS2 ALB ALDH18A1 ALDH1A3 ALDH6A1 ALK ALKBH3 ALOX15 ALOX5AP ALPK1 ALPK2 ALPK3 AMER1 AMER2 AMHR2 AMPH AMY2A ANG ANKFY1 ANKK1
ANOS1 ANXA1 ANXA10 ANXA11 ANXA13 ANXA2 ANXA3 ANXA4 ANXA5 ANXA6 ANXA7 ANXA8 ANXA8L1 ANXA9 AOC1 AOX1 APAF1 APBA1 APLP1 APLP2 APOA1 APOA2 APOA5 APOB APOC1
APOC3 APOE APOH APOM APP APRT ARAF ARAP1 ARAP2 ARAP3 ARF1 ARF3 ARF4 ARF5 ARF6 ARFIP1 ARFIP2 ARFRP1 ARHGAP26 ARHGAP32 ARHGAP33 ARHGAP35 ARHGAP44 ARHGAP5 ARHGAP9
ARHGEF5 ARL1 ARL10 ARL11 ARL13A ARL13B ARL14 ARL15 ARL16 ARL2 ARL3 ARL4A ARL4C ARL4D ARL5A ARL5B ARL5C ARL6 ARL8A ARL8B ARL9 ASAP1 ASCC3 ASNS ASS1
ATAD1 ATAD2 ATAD2B ATAD3A ATAD3B ATAD3C ATAD5 ATL1 ATL2 ATL3 ATM ATP10A ATP10B ATP10D ATP11A ATP11B ATP11C ATP12A ATP13A1 ATP13A2 ATP13A3 ATP13A4 ATP13A5 ATP1A1 ATP1A2
ATP1A3 ATP1A4 ATP2A1 ATP2A2 ATP2A3 ATP2B1 ATP2B2 ATP2B3 ATP2B4 ATP2C1 ATP2C2 ATP4A ATP5F1A ATP5F1B ATP5F1D ATP6AP1 ATP6V1A ATP6V1B1 ATP6V1B2 ATP7A ATP7B ATP8A1 ATP8A2 ATP8B1 ATP8B2
ATP8B3 ATP8B4 ATP9A ATP9B ATR ATRX AURKA AURKB AURKC AXL AZU1 BAD BAIAP2L2 BAZ1B BBS10 BBS12 BBS5 BCHE BCKDK BCR BCS1L BDH1 BIN2 BLK BLM
BMP2K BMP4 BMP7 BMPR1A BMPR1B BMPR2 BMS1 BMX BPIFC BRAF BRIP1 BRSK1 BRSK2 BSPH1 BTAF1 BTK BUB1 BUB1B C2CD4A C2CD4B C2CD5 C6orf15 CACNA1B CAD CAMK1
CAMK1D CAMK1G CAMK2A CAMK2B CAMK2D CAMK2G CAMK4 CAMKK1 CAMKK2 CAMKV CARNS1 CARS1 CARS2 CASK CAVIN2 CBR3 CBR4 CCDC80 CCDC88A CCL15 CCL2 CCL23 CCL7 CCL8 CCN1
CCN2 CCN3 CCN4 CCN5 CCN6 CCT2 CCT3 CCT4 CCT5 CCT6A CCT6B CCT7 CCT8 CCT8L2 CD300A CD34 CDC34 CDC42 CDC42BPA CDC42BPB CDC42BPG CDC6 CDC7 CDK1 CDK10
CDK11A CDK11B CDK12 CDK13 CDK14 CDK15 CDK16 CDK17 CDK18 CDK19 CDK2 CDK20 CDK3 CDK4 CDK5 CDK6 CDK7 CDK8 CDK9 CDKL1 CDKL2 CDKL3 CDKL4 CDKL5 CEACAM5
CENPE CEP104 CERK CERT1 CETP CFH CFTR CGAS CHD1 CHD1L CHD2 CHD3 CHD4 CHD5 CHD6 CHD7 CHD8 CHD9 CHDH CHEK1 CHEK2 CHKA CHKB CHMP2A CHRD
CHRM3 CHRNA1 CHRNA2 CHRNA3 CHRNA4 CHRNB1 CHRNB2 CHRNB3 CHRND CHST12 CHST14 CHST15 CHTF18 CHUK CIITA CILK1 CIT CKB CKM CKMT2 CLCN3 CLCN4 CLCN5 CLCN6 CLCN7
CLEC3B CLK1 CLK2 CLK3 CLK4 CLP1 CLPB CLPX CLVS1 CLVS2 CMPK1 CMPK2 CNBD2 CNGA1 CNGA2 CNGA3 CNGA4 CNGB1 CNGB3 COASY COL13A1 COL25A1 COL5A1 COL5A3 COMMD1
COMP COQ6 COQ8A CPLANE2 CPNE1 CPNE3 CPNE6 CPS1 CPTP CRABP1 CRABP2 CREG1 CREG2 CRISPLD2 CRP CRY2 CRYL1 CRYZ CSAD CSF1R CSK CSNK1A1 CSNK1A1L CSNK1D CSNK1G1
CSNK1G2 CSNK1G3 CSNK2A1 CSNK2A2 CSNK2A3 CTH CTPS1 CTPS2 CTSC CTSG CUL9 CXCL10 CXCL11 CXCL13 CXCL6 CYB5R3 CYB5R4 CYBB CYP26A1 CYP26B1 CYP26C1 CYTH2 CYTH3 D2HGDH DAB2
DAB2IP DALRD3 DAO DAPK1 DAPK2 DAPK3 DAPP1 DARS1 DARS2 DBH DBI DCAF1 DCAKD DCK DCLK1 DCLK2 DCLK3 DDAH1 DDAH2 DDC DDR1 DDR2 DDX1 DDX10 DDX11
DDX17 DDX18 DDX19A DDX19B DDX20 DDX21 DDX23 DDX24 DDX25 DDX27 DDX28 DDX31 DDX39A DDX39B DDX3X DDX3Y DDX4 DDX41 DDX42 DDX43 DDX46 DDX47 DDX49 DDX5 DDX50
DDX51 DDX52 DDX53 DDX54 DDX55 DDX56 DDX59 DDX6 DDX60 DDX60L DECR1 DGKA DGKB DGKD DGKE DGKG DGKH DGKI DGKK DGKQ DGKZ DGUOK DHCR24 DHODH DHTKD1
DHX15 DHX16 DHX29 DHX30 DHX32 DHX33 DHX34 DHX35 DHX36 DHX37 DHX38 DHX40 DHX57 DHX58 DHX8 DHX9 DICER1 DIRAS1 DIRAS2 DIRAS3 DLD DMC1 DMPK DNA2 DNAH1
DNAH10 DNAH11 DNAH12 DNAH14 DNAH2 DNAH3 DNAH5 DNAH6 DNAH7 DNAH8 DNAH9 DNAJA1 DNAJA2 DNAJA3 DNAJA4 DNAJC27 DNM1 DNM1L DNM2 DNM3 DOC2A DOC2B DOK7 DPEP1 DPH6
DPYD DPYS DPYSL3 DQX1 DRC11 DRD1 DRD2 DRD3 DRD4 DRD5 DRG1 DRG2 DSTYK DTYMK DUS1L DUS2 DUS3L DUS4L DYNC1H1 DYNC1LI1 DYNC1LI2 DYNC2H1 DYRK1A DYRK1B DYRK2
DYRK3 DYRK4 DYSF EARS2 ECI2 ECM2 EEA1 EEF1A1 EEF1A2 EEF2 EEFSEC EFL1 EFTUD2 EGFR EGLN1 EGLN2 EGLN3 EHD1 EHD2 EHD3 EHD4 EIF2AK1 EIF2AK2 EIF2AK3 EIF2AK4
EIF2B1 EIF2B2 EIF2S3 EIF4A1 EIF4A2 EIF4A3 EIF5 EIF5B ELANE ENPP1 ENTPD1 ENTPD2 ENTPD3 ENTPD8 EP400 EPB41 EPB42 EPHA1 EPHA10 EPHA2 EPHA3 EPHA4 EPHA5 EPHA6 EPHA7
EPHA8 EPHB1 EPHB2 EPHB3 EPHB4 EPHB6 EPRS1 ERAL1 ERAS ERBB2 ERBB3 ERBB4 ERCC2 ERCC3 ERCC6 ERCC6L ERCC6L2 ERN1 ERN2 ESYT1 ESYT2 ESYT3 ETFA ETFDH ETNK1
ETNK2 ETNPPL F10 F11 F3 FABP1 FABP2 FABP3 FABP4 FABP5 FAM20B FANCM FARS2 FARSA FARSB FASN FASTK FBH1 FBLN7 FBP1 FCHO2 FCN1 FCSK FDXACB1 FER
FERMT2 FES FFAR4 FGF1 FGF10 FGF2 FGF4 FGF7 FGF9 FGFBP1 FGFBP3 FGFR1 FGFR2 FGFR3 FGFR4 FGFRL1 FGR FICD FIGN FIGNL1 FIGNL2 FKBP4 FLAD1 FLT1 FLT3
FLT4 FMO1 FMO2 FMO3 FMO4 FMO5 FN1 FOLR1 FOLR2 FOLR3 FOXRED2 FPGS FPGT FRK FRMPD2 FRMPD4 FST FSTL1 FTCD FYN G3BP1 G6PC1 GAB2 GAD1 GAD2
GADL1 GAK GAL3ST3 GAL3ST4 GALK1 GALK2 GARS1 GART GAS6 GATB GATC GBF1 GBP1 GBP2 GBP3 GBP4 GBP5 GBP6 GBP7 GCAT GCDH GCH1 GCHFR GCK GCKR
GCLC GEM GET3 GFER GFM1 GFM2 GFPT1 GIMAP1 GIMAP2 GIMAP4 GIMAP5 GIMAP6 GIMAP7 GIMAP8 GIMD1 GK GK2 GK5 GLDC GLRA1 GLRA2 GLRA3 GLRA4 GLRB GLUD1
GLUD2 GLUL GLYCTK GMDS GMPPB GMPS GNA11 GNA12 GNA13 GNA14 GNA15 GNAI1 GNAI2 GNAI3 GNAL GNAO1 GNAQ GNAS GNAT1 GNAT2 GNAT3 GNAZ GNE GNG12 GNL1
GNL2 GNL3 GNL3L GNMT GOLPH3 GOLPH3L GOT1 GOT1L1 GOT2 GPAA1 GPC1 GPC2 GPC3 GPC4 GPC5 GPC6 GPHN GPN1 GPN2 GPN3 GPNMB GPR119 GPR12 GPR143 GPT
GPT2 GPX1 GPX4 GRB7 GREM2 GRHPR GRIN1 GRIN2B GRIN3A GRIN3B GRK1 GRK2 GRK3 GRK4 GRK5 GRK6 GRK7 GRM7 GSK3A GSK3B GSPT1 GSPT2 GSR GSS GSTM1
GSTM2 GSTM3 GSTM4 GTF2F2 GTPBP1 GTPBP10 GTPBP2 GTPBP3 GTPBP4 GTPBP6 GTPBP8 GUCY1A1 GUCY1A2 GUCY1B1 GUCY2C GUCY2D GUCY2F GUF1 GUK1 H1-7 HACL1 HACL2 HADH HADHA HADHB
HAO1 HAO2 HARS1 HARS2 HASPIN HBEGF HBS1L HCK HCN1 HCN2 HCN3 HCN4 HDC HDGF HELB HELLS HELQ HELZ2 HFM1 HHAT HIF1AN HIP1 HIP1R HIPK1 HIPK2
HIPK3 HIPK4 HK1 HK2 HK3 HKDC1 HLCS HLTF HMGCL HMGCR HNF4A HNRNPU HPGD HPSE2 HRAS HRG HRH1 HRH2 HRH3 HRH4 HS1BP3 HS3ST5 HSD17B12 HSP90AA1 HSP90AB1
HSP90B1 HSPA12A HSPA12B HSPA13 HSPA14 HSPA1L HSPA2 HSPA4 HSPA4L HSPA5 HSPA6 HSPA8 HSPA9 HSPD1 HSPE1 HSPE1-MOB4 HSPH1 HTR1B HTR1D HTR1E HTR1F HTR2A HTR2B HTR2C HTR3A
HUNK HYOU1 IARS1 IARS2 IDE IDH3G IDNK IFIH1 IFT22 IFT27 IGF1R IGF2R IGHMBP2 IKBKB IKBKE ILF2 ILK IMPG2 ING2 INO80 INSR INSRR IP6K1 IP6K2 IP6K3
IPMK IPPK IQGAP1 IQGAP2 IRAK1 IRAK2 IRAK3 IRAK4 IRGC IRGM IRGQ ITGAM ITK ITM2B ITM2C ITPK1 ITPKA ITPKB ITPKC ITPR1 ITPR2 ITPR3 IVD IZUMO1R JAK1
JAK2 JAK3 JCHAIN JPH2 KALRN KARS1 KATNA1 KATNAL1 KATNAL2 KCNAB1 KCNJ1 KCNJ10 KCNJ11 KCNJ2 KCNJ8 KCNT2 KDM1A KDM1B KDR KHK KIAA0232 KIF11 KIF12 KIF13A KIF13B
KIF14 KIF15 KIF16B KIF17 KIF18A KIF18B KIF19 KIF1A KIF1B KIF1C KIF20A KIF20B KIF21A KIF21B KIF22 KIF23 KIF24 KIF25 KIF26A KIF26B KIF27 KIF2A KIF2B KIF2C KIF3A
KIF3B KIF3C KIF4A KIF4B KIF5A KIF5B KIF5C KIF6 KIF7 KIF9 KIFC1 KIFC2 KIFC3 KIT KMO KNG1 KRAS KRIT1 KSR1 KSR2 KTI12 KYAT1 KYAT3 KYNU L1CAM
LAMC2 LANCL1 LANCL2 LARS1 LARS2 LATS1 LATS2 LCK LCN12 LDHD LDLRAP1 LIG1 LIG3 LIG4 LIMK1 LIMK2 LIPC LIPG LIPH LIPI LMTK1 LMTK2 LMTK3 LONP1 LONP2
LPAR1 LPAR3 LPL LRAT LRBA LRGUK LRPAP1 LRRK1 LRRK2 LRRTM4 LSG1 LTBP2 LTF LTK LXN LYN LYST MAGI1 MAGI3 MAK MAOB MAP1LC3A MAP2K1 MAP2K2 MAP2K3
MAP2K4 MAP2K5 MAP2K6 MAP2K7 MAP3K1 MAP3K10 MAP3K11 MAP3K12 MAP3K13 MAP3K14 MAP3K15 MAP3K19 MAP3K2 MAP3K20 MAP3K21 MAP3K3 MAP3K4 MAP3K5 MAP3K6 MAP3K7 MAP3K8 MAP3K9 MAP4K1 MAP4K2 MAP4K3
MAP4K4 MAP4K5 MAPK1 MAPK10 MAPK11 MAPK12 MAPK13 MAPK14 MAPK15 MAPK3 MAPK4 MAPK6 MAPK7 MAPK8 MAPK9 MAPKAP1 MAPKAPK2 MAPKAPK3 MAPKAPK5 MARK1 MARK2 MARK3 MARK4 MARS1 MARS2
MAST1 MAST2 MAST3 MAST4 MASTL MAT1A MAT2A MATK MCCC1 MCCC2 MCF2L MCM2 MCM3 MCM4 MCM5 MCM6 MCM7 MCM8 MCM9 MCMDC2 MCTP1 MCTP2 MDK MDN1 ME1
MELK MERTK MET MFGE8 MFN1 MFN2 MGST1 MICAL1 MICAL2 MICAL3 MICALL1 MIEF1 MINK1 MITD1 MKI67 MKKS MKNK1 MKNK2 MLH1 MLH3 MLKL MMAA MMAB MOCOS MOCS1
MOCS3 MOK MOS MOV10 MOV10L1 MPIG6B MPO MPPE1 MRAS MSH2 MSH3 MSH4 MSH5 MSH6 MST1R MSTN MTARC1 MTARC2 MTG1 MTG2 MTHFD1 MTHFD1L MTHFD2 MTHFR MTIF2
MTM1 MTO1 MTOR MTPAP MTREX MTRR MUSK MVD MVK MX1 MX2 MYH1 MYH10 MYH11 MYH13 MYH14 MYH15 MYH2 MYH3 MYH4 MYH6 MYH7 MYH7B MYH8 MYH9
MYLK MYLK2 MYLK3 MYLK4 MYO10 MYO15A MYO16 MYO18A MYO18B MYO19 MYO1A MYO1B MYO1C MYO1D MYO1E MYO1F MYO1G MYO3A MYO3B MYO5A MYO5B MYO5C MYO6 MYO7A MYO7B
MYO9A MYO9B MYOF N4BP2 NADK NADK2 NADSYN1 NAGK NAIP NARS1 NARS2 NAT10 NAV2 NAXD NBEA NBEAL2 NCF1 NCF4 NDNF NDOR1 NDUFA10 NDUFA13 NDUFAB1 NDUFV1 NEDD4
NEK1 NEK10 NEK11 NEK2 NEK3 NEK4 NEK5 NEK6 NEK7 NEK8 NEK9 NF1 NFS1 NIF3L1 NIM1K NIN NISCH NKIRAS1 NKIRAS2 NLGN4X NLK NLRC3 NLRC4 NLRC5 NLRP1
NLRP10 NLRP11 NLRP12 NLRP13 NLRP14 NLRP2 NLRP3 NLRP4 NLRP5 NLRP6 NLRP7 NLRP8 NLRP9 NLRX1 NME1 NME3 NME4 NME5 NME6 NME7 NME8 NME9 NMNAT1 NMNAT2 NMNAT3
NMRK1 NMRK2 NMUR2 NOA1 NOD1 NOD2 NOL9 NOLC1 NOS1 NOS2 NOS3 NOX4 NOX5 NOXO1 NPR1 NPR2 NPTN NR1H4 NR2F2 NR5A1 NR5A2 NRAS NRBP1 NRBP2 NRK
NRP1 NRP2 NSF NSMAF NTPCR NTRK1 NTRK2 NTRK3 NUAK1 NUAK2 NUBP1 NUBP2 NUBPL NUDT16 NUDT2 NUGGC NVL NWD1 OAS1 OAS2 OAS3 OASL OAT OBSCN OGDH
OGDHL OGFOD1 OGFOD2 OGFOD3 OGT OLA1 OPA1 OPHN1 OPLAH ORC1 ORC4 ORC5 OSBPL1A OTC OXER1 OXSR1 P2RX1 P2RX2 P2RX3 P2RX4 P2RX5 P2RX6 P2RX7 P2RY1 P2RY4
P3H1 P3H2 P3H3 P4HA1 P4HA2 P4HA3 P4HTM PACSIN1 PACSIN2 PACSIN3 PAFAH1B1 PAFAH2 PAH PAICS PAK1 PAK2 PAK3 PAK4 PAK5 PAK6 PALM3 PAM PAN3 PANK1 PANK2
PANK3 PANK4 PAPOLA PAPOLB PAPOLG PAPSS1 PAPSS2 PARD3 PARS2 PASK PBK PC PCCA PCCB PCK1 PCK2 PCLO PCOLCE PCOLCE2 PCSK6 PCTP PDCD5 PDE10A PDE11A PDE1A
PDE2A PDE3A PDE4A PDE4B PDE4D PDE5A PDE6C PDE6G PDE6H PDGFRA PDGFRB PDIK1L PDK1 PDK2 PDK3 PDK4 PDPK1 PDS5B PDXK PEAK1 PEBP1 PEX1 PEX6 PF4 PF4V1
PFAS PFKFB1 PFKFB2 PFKFB3 PFKFB4 PFKL PFKM PFKP PFN1 PFN2 PGF PGK1 PGK2 PGS1 PHF12 PHKG1 PHKG2 PHLDA3 PHYH PHYKPL PI4K2A PI4K2B PI4KA PI4KB PICALM
PIF1 PIGK PIGU PIK3C2A PIK3C2B PIK3C2G PIK3C3 PIK3CA PIK3CB PIK3CD PIK3CG PIK3R4 PIKFYVE PIM1 PIM2 PIM3 PIN1 PINK1 PIP4K2A PIP4K2B PIP4K2C PIP5K1A PIP5K1B PIP5K1C PIP5KL1
PKDCC PKLR PKM PKMYT1 PKN1 PKN2 PKN3 PLA2G15 PLA2G1B PLA2G2A PLA2G4A PLA2G4C PLA2G5 PLA2G7 PLCB1 PLCD1 PLCL1 PLD1 PLD2 PLEK PLEKHA1 PLEKHA3 PLEKHA4 PLEKHA5 PLEKHA8
PLEKHF1 PLK1 PLK2 PLK3 PLK4 PLK5 PLOD1 PLOD2 PLOD3 PLPBP PMP2 PMS1 PMS2 PMVK PNCK PNKP PNP PNPLA8 PNPO POLQ POMK PON1 POPDC1 POPDC2 POR
POSTN PPARD PPARG PPIP5K1 PPIP5K2 PPOX PRAG1 PRELP PREX1 PRG2 PRKAA1 PRKAA2 PRKACA PRKACB PRKACG PRKAG1 PRKAG2 PRKAG3 PRKAR1A PRKAR1B PRKAR2A PRKAR2B PRKCA PRKCB PRKCD
PRKCE PRKCG PRKCH PRKCI PRKCQ PRKCZ PRKD1 PRKD2 PRKD3 PRKDC PRKG1 PRKG2 PRKX PRODH PRP4K PRPS1 PRPS1L1 PRPS2 PSAT1 PSD PSD2 PSD4 PSKH1 PSKH2 PSMA6
PSMC1 PSMC2 PSMC3 PSMC4 PSMC5 PSMC6 PSTK PTAFR PTCH1 PTGDS PTGES PTGES2 PTK2 PTK2B PTK6 PTK7 PTN PTPA PTPRF PXDC1 PXK PYGB PYGL PYGM QARS
QDPR QRSL1 RAB10 RAB11A RAB11B RAB12 RAB13 RAB14 RAB15 RAB17 RAB18 RAB19 RAB1A RAB1B RAB20 RAB21 RAB22A RAB23 RAB24 RAB25 RAB26 RAB27A RAB27B RAB28 RAB29
RAB2A RAB2B RAB30 RAB31 RAB32 RAB33A RAB33B RAB34 RAB35 RAB36 RAB37 RAB38 RAB39A RAB39B RAB3A RAB3B RAB3C RAB3D RAB40A RAB40AL RAB40B RAB40C RAB41 RAB42 RAB43
RAB4A RAB4B RAB5A RAB5B RAB5C RAB6A RAB6B RAB6C RAB7A RAB7B RAB8A RAB8B RAB9A RAB9B RABL2A RABL2B RABL3 RABL6 RAC1 RAC2 RAC3 RACGAP1 RAD17 RAD50 RAD51
RAD51B RAD51C RAD51D RAD54B RAD54L RAD54L2 RAF1 RAG2 RALA RALB RAN RANBP17 RAP1A RAP1B RAP2A RAP2B RAP2C RAPGEF2 RAPGEF3 RAPGEF4 RAPGEF6 RARA RARS1 RARS2 RASAL1
RASD1 RASD2 RASEF RASL10A RASL10B RASL11A RASL11B RASL12 RBKS RECQL RECQL4 RECQL5 REG4 RELA REM1 REM2 RENBP RERG RERGL RET RFC1 RFC2 RFC4 RFC5 RFK
RHEB RHEBL1 RHOA RHOB RHOBTB1 RHOBTB2 RHOBTB3 RHOC RHOD RHOF RHOG RHOH RHOJ RHOQ RHOT1 RHOT2 RHOU RHOV RIGI RIMKLA RIMKLB RIOK1 RIOK2 RIOK3 RIPK1
RIPK2 RIPK3 RIT1 RIT2 RNASEL RND1 RND2 RND3 RNF112 RNF34 RNGTT ROCK1 ROCK2 ROR1 ROR2 ROS1 RP2 RPH3A RPH3AL RPL22 RPL29 RPS6KA1 RPS6KA2 RPS6KA3 RPS6KA4
RPS6KA5 RPS6KA6 RPS6KB1 RPS6KB2 RPS6KC1 RPS6KL1 RRAD RRAGA RRAGB RRAGC RRAGD RRAS RRAS2 RRM1 RS1 RSPO1 RSPO2 RSPO3 RSPO4 RTCA RTCB RTEL1 RTKN RUNX1 RUNX2
RUNX3 RUVBL1 RUVBL2 RYK S100A8 S100A9 SAA1 SAMHD1 SAR1A SAR1B SARS1 SARS2 SAT1 SBF2 SBK1 SBK2 SBK3 SCARB1 SCG5 SCIN SCLY SCN8A SCP2 SCYL1 SCYL2
SCYL3 SDHA SDS SDSL SEC14L2 SELE SELL SELP SEMA5A SEPHS1 SEPHS2 SEPSECS SEPTIN1 SEPTIN10 SEPTIN11 SEPTIN12 SEPTIN14 SEPTIN2 SEPTIN3 SEPTIN4 SEPTIN5 SEPTIN6 SEPTIN7 SEPTIN8 SEPTIN9
SERPINA10 SERPINA5 SERPINC1 SERPIND1 SERPINE2 SESTD1 SETX SFRP1 SGIP1 SGK1 SGK2 SGPL1 SH2B3 SH3PXD2A SH3PXD2B SH3YL1 SHC1 SHMT1 SHMT2 SHPK SHPRH SIK2 SIK3 SIRT1 SIRT2
SIRT3 SIRT4 SIRT5 SIRT6 SIRT7 SKIC2 SLC19A1 SLC1A1 SLC1A3 SLC22A4 SLC22A5 SLC22A6 SLC27A2 SLC27A5 SLC34A2 SLC46A1 SLC5A7 SLC6A3 SLC6A4 SLC9A1 SLFN11 SLFN12 SLFN12L SLFN13 SLFN14
SLFN5 SLFNL1 SLIT1 SLIT2 SLK SMARCA1 SMARCA2 SMARCA4 SMARCA5 SMARCAD1 SMARCAL1 SMC1A SMC1B SMC2 SMC3 SMC4 SMC5 SMC6 SMCHD1 SMG1 SMOC2 SNAP91 SNCA SNRK SNRNP200
SNX1 SNX10 SNX11 SNX12 SNX13 SNX14 SNX15 SNX16 SNX17 SNX18 SNX19 SNX2 SNX20 SNX21 SNX22 SNX24 SNX25 SNX27 SNX29 SNX3 SNX30 SNX31 SNX32 SNX33 SNX4
SNX5 SNX6 SNX7 SNX8 SNX9 SOAT1 SOAT2 SOD3 SOST SPAG1 SPAST SPEG SPG7 SPHK1 SPHK2 SPO11 SPTBN1 SPTBN2 SPTBN4 SPTLC1 SPTLC2 SPTLC3 SQLE SRC SRCAP
SRL SRMS SRP54 SRPK1 SRPK2 SRPK3 SRPRA SRPRB SRR SRXN1 ST13 ST8SIA2 ST8SIA3 ST8SIA4 STARD5 STARD9 STING1 STK10 STK11 STK16 STK17A STK17B STK24 STK25 STK26
STK3 STK31 STK32A STK32B STK32C STK33 STK35 STK36 STK38 STK38L STK39 STK4 STK40 STKLD1 STOML2 STRADA STRADB STX3 STYK1 SUCLA2 SUCLG1 SUCLG2 SUPV3L1 SWAP70 SYK
SYN1 SYN2 SYN3 SYT1 SYT10 SYT11 SYT12 SYT13 SYT14 SYT16 SYT17 SYT2 SYT3 SYT4 SYT5 SYT6 SYT7 SYT8 SYT9 SYTL1 SYTL2 SYTL3 SYTL4 SYTL5 TAF1
TAOK1 TAOK2 TAOK3 TAP1 TAP2 TARS1 TARS2 TARS3 TAT TBCK TBK1 TC2N TCP1 TDO2 TDRD12 TDRD9 TEC TECPR1 TEK TENM1 TENT2 TEP1 TESK1 TESK2 TEX14
TGFBR1 TGFBR2 TGFBR3 TGM2 TH THBS1 THBS2 THBS3 THBS4 THG1L THNSL1 THNSL2 THRAP3 THY1 TIAM1 TIE1 TIMM44 TIRAP TK1 TK2 TKFC TLK1 TLK2 TMEM250 TMLHE
TNIK TNK1 TNK2 TNXB TOP2A TOP2B TOR1A TOR1B TOR2A TOR3A TOR4A TP53 TP53I3 TP53RK TPH1 TPH2 TPK1 TPX2 TRANK1 TRAP1 TRIB1 TRIB3 TRIM23 TRIM72 TRIO
TRIP13 TRIT1 TRMU TRNT1 TRPC1 TRPC3 TRPC4 TRPC5 TRPC6 TRPC7 TRPM4 TRPM6 TRPM7 TRPV1 TRPV4 TSSK1B TSSK2 TSSK3 TSSK4 TSSK6 TTBK1 TTBK2 TTF2 TTK TTL
TTN TTPA TUBA1A TUBA1B TUBA1C TUBA3E TUBA4A TUBAL3 TUBB TUBB1 TUBB2A TUBB2B TUBB3 TUBB4A TUBB4B TUBB6 TUBB8 TUBD1 TUBE1 TUBG1 TUBG2 TUFM TULP1 TULP3 TUT1
TWF1 TWF2 TWNK TXK TXNRD1 TXNRD2 TXNRD3 TYK2 TYMS TYRO3 TYW1 TYW1B UBA1 UBA2 UBA3 UBA5 UBA6 UBA7 UBE2A UBE2B UBE2C UBE2D1 UBE2D2 UBE2D3 UBE2D4
UBE2E1 UBE2E2 UBE2E3 UBE2F UBE2G1 UBE2G2 UBE2H UBE2I UBE2J1 UBE2J2 UBE2K UBE2L3 UBE2M UBE2N UBE2O UBE2Q1 UBE2Q2 UBE2QL1 UBE2R2 UBE2S UBE2T UBE2U UBE2W UBE2Z UBR1
UBR2 UCK1 UCK2 UCKL1 UGT1A1 UGT1A10 UGT1A3 UGT1A4 UGT1A6 UGT1A7 UGT1A8 UGT1A9 UGT2B15 UGT2B17 UGT2B4 UGT2B7 UHMK1 ULK1 ULK2 ULK3 ULK4 UPF1 URGCP UXS1 VAMP2
VARS1 VARS2 VCP VDR VEGFA VEGFB VIL1 VNN1 VPS36 VPS4A VPS4B VRK1 VRK2 VRK3 VTN VWA8 WARS1 WARS2 WASHC2C WDFY1 WDFY3 WDFY4 WDR45 WDR45B WEE1
WEE2 WHR1 WIPI1 WIPI2 WNK1 WNK2 WNK3 WNK4 WRN WRNIP1 XDH XRCC2 XRCC3 XRCC5 XRCC6 XYLB YARS1 YARS2 YES1 YME1L1 YTHDC2 YWHAB YWHAE ZAP70 ZCCHC14
ZCCHC2 ZFYVE1 ZFYVE16 ZFYVE19 ZFYVE26 ZFYVE28 ZFYVE9 ZNF146 ZNF207 ZNG1A ZNG1B ZNG1C ZNG1E ZNG1F ZRANB3
